ZBTB38 (zinc finger and BTB domain containing 38)
Homo sapiens, ChEA3 tissue library, retina

Content: genes co-expressed with the factor in samples of this tissue

Co-expressed genes (299):
NCEH1, KCNMA1, NT5E, ICMT, GAS2L1, PGAM1, GUCD1, SELPLG, PRKCA, MBNL1, SMTN, EHD4, BCAP29, EMB, OAF, ASPH, LIMA1, CCBE1, ABHD5, MAPKAP1, HEG1, SH2D4A, ADAM12, TRIM8, AC021106.1,
AC090094.1, AMIGO2, DUSP14, EIF5A2, F3, AGTR1, PDP1, EEA1, FBXO32, DDAH1, SEMA7A, GLIPR1, FURIN, NRIP3, DNMBP, ATP8B1, CHP1, RP11-529A4.4, PIP4K2A, STBD1, IDE, NIPAL3, RNF126, ABHD12, CCND3,
CHRDL1, RP11-564P9.1, BAG3, NFIC, IFIT3, KIFBP, WDR1, FHIP2A, PNPO, GBE1, TLR4, MPP1, TICAM2, CIMAP1D, AXL, FRMD6, CGB8, NKX3-1, SEC22B, NEK7, CATSPER1, ACTN4, AMMECR1, DLG1, DCBLD2,
LRRC8A, THY1, AOX1, PKM, VIM, GNG12, PAPSS2, ZCCHC24, IFNWP19, APLP2, PALM2AKAP2, SPHK1, NDFIP2, PSMD4P1, AC009237.17, AC009238.7, RASD2, CBR3, CAPN2, RAB11FIP5, RP13-128O4.3, SH3RF2, MGAT1, RAB27B, MSRB3,
PLPP4, BNC2, RSU1, PXN, ANXA6, CYLD, UBTD1, MDFIC, MAP7D1, THAP10, PGM2, HS3ST3A1, CCDC85B, DEGS1, RABEP2, WSB2, STAC, TGFBR3L, HPCAL1, SNTB2, NUDT4B, NUDT4P2, NUDT19, AC234582.1, DYSF,
CMKLR2, AHR, GPR176, THBS1, PDCD1LG2, MYL6, OPTN, NT5C1B, PHAX, C1QTNF2, ATL3, ADAMTS12, P2RX6, NR3C1, ITGB1, TRAM2, FAS, HSF2BP, KANK2, GOLGA3, ZFYVE28, GALNT2, MYOF, ACSL4, ZNRF2P1,
INSYN2B, RELL1, PSMD1, SUSD5, YIPF5, ALCAM, PGM5P4, NHERF2, CEP170B, C1QTNF9B, ABHD16B, STEAP3, ATP2B4, PSMD2, VCL, ADAM9, UGDH, PDLIM1, NR2F2, SYNC, IL13RA1, UGCG, RUNX2, CYS1, PDGFC,
NACC2, SEPTIN10, FAABTP, SOWAHD, TMTC3, ERCC6, ANO10, C12orf75, FAM120A, FAM114A1, RNF144B, UCN, PTPN11, MYH9, IFNE, AGPAT3, ZMAT3, PURA, PCED1B, HTATSF1P2, INPP4B, AC004231.7, CCDC9B, XKRX, AC009238.8,
LPCAT2, NPTN, RPS6KA2, SPOCK1, GLTPD2, AC093724.2, COQ10B, PPP1R9B, GBP3, SLC25A1P5, ATP6V1H, DCBLD1, GLTP, DPP9, PRSS23, FOXS1, RALB, INHBA, BMAL2, GBP1, CLMP, MBOAT7, ANXA2, IL6ST, CH507-42P11.8,
RNF6, TMEM217, CITED2, STARD13, OAZ1, GJD3, CCN3, TMPPE, ME1, PCGF5, PLSCR4, CRIM1, ADRA1B, CCDC190, SCARA3, TSPYL1, PLK2, ITGB5, NEXN, PARP4, SERPINB7, TMOD3, AC009237.16, AC093616.4, EMP3,
RP2, ZNF703, SPRED1, RRBP1, BNIP2, CORO1C, ABLIM3, TPRG1L, ITGA5, PITRM1, FMNL1, TMEM233, PDZD8, VEGFC, CNP, CNN3, SMS, PINK1, ADORA1, SSR3, ARHGAP18, CTB-60B18.15, ANKRD1, NUDT4, SFRP1,
CTBP1, HCFC1R1, PHACTR2, PHLDA2, CAV1, RP11-373E16.1, TCEAL3, SLC25A24, FGF1, CTD-3092A11.1, NRGN, TLN1, CPA3, GAS6, LGALS1, MARCHF4, MYLK, SPTBN1, BAG2, KCTD4, RPS19BP1, PDLIM1P4, TM9SF3, PLOD2
